oxidoreductase activity, acting on single donors with incorporation of molecular oxygen, incorporation of two atoms of oxygen (GO:0016702)
Mus musculus, miEAA, GO Annotations indirect mature

microRNAs (21):
mmu-miR-302d-3p, mmu-miR-26b-5p, mmu-miR-743a-3p, mmu-miR-1843a-5p, mmu-miR-295-3p, mmu-miR-150-5p, mmu-miR-302b-3p, mmu-miR-3110-5p, mmu-miR-291a-3p, mmu-miR-105, mmu-miR-294-3p, mmu-miR-743b-3p, mmu-miR-5125, mmu-miR-5127, mmu-miR-767, mmu-miR-302a-3p, mmu-miR-770-5p, mmu-miR-1981-5p, mmu-miR-377-3p, mmu-miR-1971, mmu-miR-101a-3p
